# CTB-50L17.7

Organism: Homo sapiens
Source: miEAA, NPInter mature

microRNAs (7):
- hsa-miR-100-5p
- hsa-miR-130b-3p
- hsa-miR-18a-3p
- hsa-miR-18b-5p
- hsa-miR-19b-1-5p
- hsa-miR-4735-5p
- hsa-miR-493-5p
